Organism: Mus musculus
Source: CellMarker 2.0
Tissue: Undefined
Condition: normal

Marker genes (1):
- Ghrl (ghrelin): review (PMID 34850092)

Cell type: Epsilon cell, Undefined
Papers: Integration of single cell data by disentangled representation learning. Nucleic acids research 2021 (PMID 34850092)
